hsa-miR-4796-5p
Homo sapiens, Harmonizome dataset TargetScan Predicted Conserved microRNA Targets

Link: http://www.targetscan.org/cgi-bin/targetscan/vert_70/targetscan.cgi?mirg=hsa-miR-4796-5p
Set type: microRNA
Association: target gene-microRNA associations predicted using conserved miRNA seed sequences
Measurement: association by computational motif search

Genes (119):
- TMEM101 (transmembrane protein 101)
- HHIP (hedgehog interacting protein)
- GAS1 (growth arrest specific 1)
- PCF11 (PCF11 cleavage and polyadenylation factor subunit)
- SP100 (SP100 nuclear body protein)
- TMEFF2 (transmembrane protein with EGF like and two follistatin like domains 2)
- IRF2BPL (interferon regulatory factor 2 binding protein like)
- ZNF41 (zinc finger protein 41)
- CHD6 (chromodomain helicase DNA binding protein 6)
- SCAF8 (SR-related CTD associated factor 8)
- PLAG1 (PLAG1 zinc finger)
- GLS2 (glutaminase 2)
- LMX1A (LIM homeobox transcription factor 1 alpha)
- UNK (unk zinc finger)
- SREK1IP1 (SREK1 interacting protein 1)
- REV3L (REV3 like, DNA directed polymerase zeta catalytic subunit)
- PACRG (parkin coregulated)
- HIVEP1 (HIVEP zinc finger 1)
- CAMK2G (calcium/calmodulin dependent protein kinase II gamma)
- USP42 (ubiquitin specific peptidase 42)
- NUP188 (nucleoporin 188)
- ZFX (zinc finger protein X-linked)
- SENP5 (SUMO specific peptidase 5)
- RTN4 (reticulon 4)
- YIPF3 (Yip1 domain family member 3)
- FRS2 (fibroblast growth factor receptor substrate 2)
- HCN4 (hyperpolarization activated cyclic nucleotide gated potassium channel 4)
- CSDE1 (cold shock domain containing E1)
- CUX2 (cut like homeobox 2)
- DDHD1 (DDHD domain containing 1)
- PDGFRA (platelet derived growth factor receptor alpha)
- LHX1 (LIM homeobox 1)
- CDH17 (cadherin 17)
- CACNB2 (calcium voltage-gated channel auxiliary subunit beta 2)
- JUP (junction plakoglobin)
- PPP2R2D (protein phosphatase 2 regulatory subunit Bdelta)
- FAM76B (family with sequence similarity 76 member B)
- PHYHIPL (phytanoyl-CoA 2-hydroxylase interacting protein like)
- NRIP3 (nuclear receptor interacting protein 3)
- EP300 (EP300 lysine acetyltransferase)
- PARM1 (prostate androgen-regulated mucin-like protein 1)
- MTPAP (mitochondrial poly(A) polymerase)
- VGLL4 (vestigial like family member 4)
- XKR4 (XK related 4)
- UBE2D1 (ubiquitin conjugating enzyme E2 D1)
- NCOA1 (nuclear receptor coactivator 1)
- AUTS2 (activator of transcription and developmental regulator AUTS2)
- SNTB1 (syntrophin beta 1)
- RND1 (Rho family GTPase 1)
- TAFA2 (TAFA chemokine like family member 2)
- TXNDC5 (thioredoxin domain containing 5)
- SLC35E1 (solute carrier family 35 member E1)
- MGAT4A (alpha-1,3-mannosyl-glycoprotein 4-beta-N-acetylglucosaminyltransferase A)
- LRP6 (LDL receptor related protein 6)
- PPP3CB (protein phosphatase 3 catalytic subunit beta)
- IKZF2 (IKAROS family zinc finger 2)
- ABL1 (ABL proto-oncogene 1, non-receptor tyrosine kinase)
- RIMS1 (regulating synaptic membrane exocytosis 1)
- PALM2AKAP2 (PALM2 and AKAP2 fusion)
- SORL1 (sortilin related receptor 1)
- RNF220 (ring finger protein 220)
- SNX25 (sorting nexin 25)
- RAP1B (RAP1B, member of RAS oncogene family)
- TJP1 (tight junction protein 1)
- SRGAP2 (SLIT-ROBO Rho GTPase activating protein 2)
- H2AZ2 (H2A.Z variant histone 2)
- SRSF1 (serine and arginine rich splicing factor 1)
- ZNF652 (zinc finger protein 652)
- SETBP1 (SET binding protein 1)
- ANK1 (ankyrin 1)
- TCF4 (transcription factor 4)
- ZDHHC18 (zDHHC palmitoyltransferase 18)
- EIF4ENIF1 (eukaryotic translation initiation factor 4E nuclear import factor 1)
- MIDN (midnolin)
- MEF2C (myocyte enhancer factor 2C)
- VPS36 (vacuolar protein sorting 36 homolog)
- PRP4K (pre-mRNA processing factor kinase PRP4K)
- RBM12 (RNA binding motif protein 12)
- CCSAP (centriole, cilia and spindle associated protein)
- RTF1 (RTF1 homolog, Paf1/RNA polymerase II complex component)
- KIF1A (kinesin family member 1A)
- ATXN10 (ataxin 10)
- FMR1 (fragile X messenger ribonucleoprotein 1)
- SYNPO2 (synaptopodin 2)
- NAA50 (N-alpha-acetyltransferase 50, NatE catalytic subunit)
- NHLRC2 (NHL repeat containing 2)
- ETS1 (ETS proto-oncogene 1, transcription factor)
- NTRK2 (neurotrophic receptor tyrosine kinase 2)
- THRB (thyroid hormone receptor beta)
- TENM1 (teneurin transmembrane protein 1)
- ZMYM2 (zinc finger MYM-type containing 2)
- OSBPL3 (oxysterol binding protein like 3)
- ST18 (ST18 C2H2C-type zinc finger transcription factor)
- RLIM (ring finger protein, LIM domain interacting)
- UBE3A (ubiquitin protein ligase E3A)
- PERP (p53 apoptosis effector related to PMP22)
- TMED5 (transmembrane p24 trafficking protein 5)
- ARID2 (AT-rich interaction domain 2)
- PPP1CB (protein phosphatase 1 catalytic subunit beta)
- ZC3H12B (zinc finger CCCH-type containing 12B)
- ZC3H12C (zinc finger CCCH-type containing 12C)
- ZNF507 (zinc finger protein 507)
- LRTOMT (leucine rich transmembrane and O-methyltransferase domain containing)
- SOX11 (SRY-box transcription factor 11)
- SBNO1 (strawberry notch homolog 1)
- CHIC1 (cysteine rich hydrophobic domain 1)
- HLF (HLF transcription factor, PAR bZIP family member)
- ZNF618 (zinc finger protein 618)
- MBNL3 (muscleblind like splicing regulator 3)
- TMOD2 (tropomodulin 2)
- KCTD16 (potassium channel tetramerization domain containing 16)
- PLEKHM3 (pleckstrin homology domain containing M3)
- WSCD1 (WSC domain sialate O sulfotransferase 1)
- MGA (MAX dimerization protein MGA)
- FZD3 (frizzled class receptor 3)
- PURB (purine rich element binding protein B)
- TBL1XR1 (TBL1X/Y related 1)
- ARHGAP5 (Rho GTPase activating protein 5)
- ANTXR2 (ANTXR cell adhesion molecule 2)
